# E2F5 (E2F transcription factor 5)

Organism: Homo sapiens
Source: ChEA3, Enrichr query co-occurrence library
Content: the 300 genes that most often appear with the factor in gene lists submitted for enrichment analysis

Co-occurring genes (297):
NCOA3, EGR1, MYC, LRIG1, BHLHE40, AURKB, POLR1B, HOOK2, CHEK2, CCND1, HOOK1, FOS, FANCA, DDIT4, CCND2, PDPK1, DUSP12, SOX4, CCNE2, JUN, CCNA2, CDC25A, TXNIP, TCF7L2, E2F3,
GNPDA1, RRM2, VEGFA, POLR1G, TPD52, MAD2L1, CCNB1, LEF1, PXDN, DUSP6, CDKN1A, FZD9, EZH2, THBS1, PKN1, CDK1, PTP4A3, KLF4, TOP2A, RGS2, CDK6, ATF3, SINHCAF, MYB, ITM2C,
CELSR1, PIGU, HMGA1, MTHFD2, DDR2, CDCA7, SOCS2, TGIF1, PSAT1, CDC20, PRNP, BCL11A, MCM4, ETS1, ZFP36L1, TFRC, CCN2, ID3, PLK1, E2F2, TRAF3, CCNE1, LMNB1, AURKA, WEE1,
DPYSL2, ITPR1, EPRS1, CKS2, MCM7, SKP2, GJA1, KPNA2, VIM, FOXO1, SMAD3, CITED2, ID2, BCL2, IGF2BP3, KLF6, CTDSP2, CENPF, LRP8, KIF11, ETS2, E2F1, PHGDH, CDC7, TIMP3,
MMD, SQLE, SLC39A10, VSIG2, KIF23, EGR2, ECT2, DLEC1, MCM3, CCN1, COASY, GDF15, CCNB2, POLR3G, SERPINB8, CEBPB, SLC7A11, DUSP5, HBEGF, IRS2, BIRC3, STAT3, BACH2, BTG1, CDH2,
PMAIP1, BCAT1, MEST, PCDHB16, B3GNT2, BIRC5, EFNA2, MCM6, MARCKSL1, ASNS, MYBL2, VCAN, CEBPD, FOSL1, PTGS2, ID1, RRAS2, TTK, MLF2, TFDP1, MEF2C, HMGB2, CHEK1, AHR, BCL6,
STMN1, BUB1, TLE1, CXCL10, IRF1, NFIB, POLR2D, CHD7, PSIP1, SATB1, JUNB, E2F8, HMGA2, STAT1, MCM10, SGK1, PHLDA1, HIF1A, GATD3, HMGCS1, PMEPA1, RORA, F2R, AKAP12, ST6GAL1,
MEIS2, MRPS7, ETV1, NDRG1, UBE2C, SLC2A3, LPL, FOXM1, PARP1, JAG1, ARID5B, TRIB1, PAICS, CD44, CDC6, RFC4, MYBL1, INSIG1, STRBP, NR4A2, HHAT, IGF1R, FN1, BCL2L11, ADAMTS1,
DHX15, ABCA1, ENC1, LONP1, SPRY1, PLPP3, PRIM1, TMEM97, XBP1P1, RBL1, SOX9, RND3, FGFR1, MYCN, ABCB1, ABLIM1, CXXC1, BLM, ADM, PRKAR2B, NFIA, MSH2, TCF7L1, BTG2, ITGA6,
PGF, HOMER1, ZEB1, DTL, CNTN1, LPAR1, TNFRSF21, SERPINE2, TGIF2, SMIM29, TFPI, CA2, TGFBR3, HSPH1, EMP1, CDKN3, NT5E, HMMR, TRIB2, HELLS, MRPS12, NREP, SLC2A1, NFKB1, EGFR,
EBF1, KLF9, TGM2, BUB1B, FABP5P1, LMO4, NAP1L1, JARID2, NRIP1, SMAD7, PLPPR3, TYMS, MARCKS, DDX21, DLGAP5, TRIB3, POPDC1, PAWR, EDN1, MSH6, NUSAP1, CD24, RHOB, SMC4, MELTF,
SLC7A5, NFKBIA, YWHAZ, CD200, SLC25A21, SMARCC1, ETV5, RALGPS2, NETO2, IGFBP3, HEY1, CAV1, TGFBR2, BRCA1, FEN1, PTTG1, TSC22D1, PLK4, TINAGL1, EFNB2, SDC1, NOTCH1
